3-hydroxyanthranilate 3,4-dioxygenase activity
Gallus gallus, Gene Ontology annotations

Catalysis of the reaction: 3-hydroxyanthranilate + O2 = cis,cis-2-amino-3-(3-oxoprop-1-enyl)but-2-enedioate + H+.

Identifier: GO:0000334
Parent terms: is a oxidoreductase activity, acting on single donors with incorporation of molecular oxygen, incorporation of two atoms of oxygen
Aspect: molecular function
Evidence codes: IBA biological aspect of ancestor; IEA electronic annotation

Genes annotated directly (1):
- HAAO (3-hydroxyanthranilate 3,4-dioxygenase): enables, IEA; IBA
